Organism: Rattus norvegicus
Source: miEAA, GO Annotations indirect mature

microRNAs (1):
- rno-miR-30e-5p

microRNA set: G protein-coupled neurotransmitter receptor activity involved in regulation of postsynaptic membrane potential (GO:0099579)
